Organism: Arabidopsis thaliana
Source: Gene Ontology annotations
Aspect: biological process
Evidence codes: IBA biological aspect of ancestor; IEA electronic annotation; IMP mutant phenotype; IPI physical interaction

Genes annotated directly (6):
- ACO1: acts upstream of or within, IMP PMID:17013749 | involved in, IBA; IEA
- ACO2: acts upstream of or within, IMP PMID:17013749 | involved in, IBA; IEA
- ACO3 (aconitase 3): acts upstream of or within, IMP PMID:17013749 | involved in, IMP PMID:25061985; IBA; IEA
- AT4G23870 (uncharacterized protein): acts upstream of or within, IPI with ACO1 PMID:35154218
- ATCS: involved in, IEA
- CSY5: involved in, IEA

GO term: citrate metabolic process
The chemical reactions and pathways involving citrate, 2-hydroxy-1,2,3-propanetricarboxylate. Citrate is widely distributed in nature and is an important intermediate in the TCA cycle and the glyoxylate cycle.
Identifier: GO:0006101
Synonyms: citrate metabolism
Parent terms: is a tricarboxylic acid metabolic process
